# negative regulation of mast cell cytokine production

Organism: Gallus gallus
Source: Gene Ontology annotations
Aspect: biological process
Evidence codes: ISS sequence or structural similarity

Any process that stops, prevents, or reduces the frequency, rate, or extent of mast cell cytokine production.

Genes annotated directly (1):
- BCL6 (BCL6 transcription repressor): involved in, ISS PMID:15950739

Identifier: GO:0032764
Synonyms: down regulation of mast cell cytokine production; down-regulation of mast cell cytokine production; downregulation of mast cell cytokine production
Parent terms: is a negative regulation of cytokine production involved in immune response; is a regulation of mast cell cytokine production
Regulates: negatively regulates mast cell cytokine production
